Phenotype: Aortic valve atresia
Species: Homo sapiens
Database: Human Phenotype Ontology gene annotations
Description: A congenital disorder of the aortic valve in which the orifice of the valve fails to develop.
Identifier: HP:0010883
Synonyms: Aortic atresia
Parent terms: is a Abnormal aortic valve morphology

Genes with this phenotype in their diseases (4):
- CIROZ (ciliated left-right organizer protein containing ZP-N domains): visceral heterotaxy 14 (OMIM:621080, 1/17)
- LRPPRC (leucine rich pentatricopeptide repeat containing): congenital lactic acidosis, Saguenay-Lac-Saint-Jean type (OMIM:220111, 1/10)
- NKX2-5 (NK2 homeobox 5): Hypoplastic Left Heart Syndrome 2 (OMIM:614435)
- PLCH1 (phospholipase C eta 1): holoprosencephaly 14 (OMIM:619895, 1/4)
